Bronchogenic Carcinoma
Homo sapiens, Enrichr library DisGeNET

Set type: genes associated with a disease
Resource: https://www.disgenet.org

Genes (44):
- EIF4G2 (eukaryotic translation initiation factor 4 gamma 2)
- FANCD2 (FA complementation group D2)
- PSMD2 (proteasome 26S subunit ubiquitin receptor, non-ATPase 2)
- TP73 (tumor protein p73)
- PTGS2 (prostaglandin-endoperoxide synthase 2)
- SFTPB (surfactant protein B)
- TP53 (tumor protein p53)
- HRAS (HRas proto-oncogene, GTPase)
- AATF (apoptosis antagonizing transcription factor)
- CEBPG (CCAAT enhancer binding protein gamma)
- CDKN1A (cyclin dependent kinase inhibitor 1A)
- PLAGL2 (PLAG1 like zinc finger 2)
- SLC12A9 (solute carrier family 12 member 9)
- XRCC1 (X-ray repair cross complementing 1)
- VCP (valosin containing protein)
- POMC (proopiomelanocortin)
- GSTM1 (glutathione S-transferase mu 1)
- ALB (albumin)
- AQP5 (aquaporin 5)
- CISH (cytokine inducible SH2 containing protein)
- HPGDS (hematopoietic prostaglandin D synthase)
- GSTT1 (glutathione S-transferase theta 1)
- EGFR (epidermal growth factor receptor)
- AKT1 (AKT serine/threonine kinase 1)
- AQP3 (aquaporin 3 (Gill blood group))
- BCL2 (BCL2 apoptosis regulator)
- MT-CO2 (mitochondrially encoded cytochrome c oxidase II)
- IL6 (interleukin 6)
- DHDDS (dehydrodolichyl diphosphate synthase subunit)
- PSORS1C2 (psoriasis susceptibility 1 candidate 2)
- ARHGAP24 (Rho GTPase activating protein 24)
- GSTP1 (glutathione S-transferase pi 1)
- E2F1 (E2F transcription factor 1)
- CFDP1 (chromatin remodeling protein CFDP1)
- SOD1 (superoxide dismutase 1)
- CYP2D6 (cytochrome P450 family 2 subfamily D member 6 (gene/pseudogene))
- ACTB (actin beta)
- POTEF (POTE ankyrin domain family member F)
- MDM2 (MDM2 proto-oncogene)
- GPX1 (glutathione peroxidase 1)
- GSPT1 (G1 to S phase transition 1)
- CHPT1 (choline phosphotransferase 1)
- GEMIN4 (gem nuclear organelle associated protein 4)
- GSTM3 (glutathione S-transferase mu 3)
